microRNA set: GO0043236 laminin binding
Species: Mus musculus
Database: miEAA, miRWalk GO mature

microRNAs (11):
mmu-miR-30e-5p, mmu-miR-362-5p, mmu-let-7b-5p, mmu-miR-223-3p, mmu-miR-136-5p, mmu-miR-124-3p, mmu-miR-26a-5p, mmu-miR-149-5p, mmu-miR-324-3p, mmu-miR-181a-5p, mmu-miR-19b-3p
